Dcaf17
Mus musculus, miEAA, miRTarBase mature

microRNAs (13):
mmu-miR-466q, mmu-miR-495-3p, mmu-miR-292a-5p, mmu-miR-329-3p, mmu-miR-466f-3p, mmu-miR-669c-3p, mmu-miR-6356, mmu-miR-1192, mmu-miR-362-3p, mmu-miR-466i-3p, mmu-miR-467f, mmu-miR-290a-5p, mmu-miR-3065-5p
